histone H3-K23 acetylation
Homo sapiens, miEAA, miRPathDB GO Biological process mature

microRNAs (1):
hsa-miR-183-5p
